Reactome Pathways 2024
Organism: Homo sapiens
Source: Harmonizome
Sets of proteins participating in pathways from Reactome, updated for 2024

KHDRBS1, KHDRBS2, KHDRBS3, PTK6, SFPQ (PTK6 Regulates Proteins Involved in RNA Processing)
ABCA1, APOA1 (Defective ABCA1 causes TGD)
GCLC, GCLM (Defective GCLC causes HAGGSD)
HPN, MST1, MST1R, SPINT1, SPINT2 (Signaling by MST1)
ALG3 (Defective ALG3 causes CDG-1d)
ALOX12, ALOX15, ALOX5, PTGS2 (Biosynthesis of DPAn-3 SPMs)
MPI (Defective MPI causes MPI-CDG)
ABCC6 (Defective ABCC6 causes PXE)
SFTPA2 (Defective SFTPA2 causes IPF)
PMM2 (Defective PMM2 causes PMM2-CDG)
MPDU1 (Defective MPDU1 causes CDG-1f)
GPHN, MOCOS, MOCS1, MOCS2, MOCS3, NFS1 (Molybdenum cofactor biosynthesis)
ACY1 (Defective ACY1 causes encephalopathy)
GALK1 (Defective GALK1 causes GALCT2)
OGG1 (Defective Base Excision Repair Associated with OGG1)
MMACHC, MMADHC (Defective MMADHC causes MMAHCD)
CYP4F22 (Defective CYP4F22 causes ARCI5)
MGAT2 (Defective MGAT2 causes CDG-2a)
AGPS, DHRS7B, GNPAT (Plasmalogen biosynthesis)
ABCB6 (Defective ABCB6 causes MCOPCB7)
ABCC2 (Defective ABCC2 causes DJS)
OGG1 (Defective OGG1 Substrate Binding)
OPLAH (Defective OPLAH causes OPLAHD)
F10, F8, F9 (Defective cofactor function of FVIIIa variant)
MAT1A (Defective MAT1A causes MATD)
NTHL1 (Defective NTHL1 substrate binding)
OGG1 (Defective OGG1 Localization)
AKR1B1, SORD (Fructose biosynthesis)
F9 (Defective F9 secretion)
F11, F9, GP1BA, GP1BB, GP5, GP9 (Defective F9 activation)
